axis elongation involved in somitogenesis
Rattus norvegicus, Gene Ontology annotations

The developmental growth that results in the elongation of the rostral-caudal axis that contributes to somitogenesis.

Identifier: GO:0090245
Parent terms: is a axis elongation; part of somitogenesis
Child terms with annotated genes: convergent extension involved in somitogenesis (1)
Aspect: biological process
Evidence codes: ISO sequence orthology

Genes annotated directly (3):
- Wnt3a (Wnt family member 3A): acts upstream of or within, ISO
- Lrp6 (LDL receptor related protein 6): acts upstream of or within, ISO
- Med12 (mediator complex subunit 12): acts upstream of or within, ISO

Further genes annotated to more specific terms (1):
- Sfrp1 (secreted frizzled-related protein 1)
